Organism: Homo sapiens
Source: miEAA, GO Annotations indirect mature

microRNAs (92):
hsa-miR-1-3p, hsa-miR-1184, hsa-miR-1193, hsa-miR-1227-3p, hsa-miR-1262, hsa-miR-1277-5p, hsa-miR-128-3p, hsa-miR-1289, hsa-miR-1299, hsa-miR-1305, hsa-miR-130b-5p, hsa-miR-140-3p, hsa-miR-16-5p, hsa-miR-186-5p, hsa-miR-18a-3p, hsa-miR-190a-3p, hsa-miR-192-3p, hsa-miR-20a-5p, hsa-miR-211-3p, hsa-miR-216a-3p, hsa-miR-2276-5p, hsa-miR-2392, hsa-miR-27a-3p, hsa-miR-27b-3p, hsa-miR-302a-5p,
hsa-miR-3120-3p, hsa-miR-3123, hsa-miR-3127-5p, hsa-miR-335-5p, hsa-miR-3681-3p, hsa-miR-378j, hsa-miR-425-5p, hsa-miR-4252, hsa-miR-4270, hsa-miR-4311, hsa-miR-4441, hsa-miR-4469, hsa-miR-4645-3p, hsa-miR-4668-5p, hsa-miR-4684-3p, hsa-miR-4701-3p, hsa-miR-4731-5p, hsa-miR-4747-5p, hsa-miR-4782-5p, hsa-miR-4789-3p, hsa-miR-4793-3p, hsa-miR-484, hsa-miR-497-3p, hsa-miR-5011-5p, hsa-miR-508-5p,
hsa-miR-5089-5p, hsa-miR-518a-5p, hsa-miR-5196-5p, hsa-miR-527, hsa-miR-542-3p, hsa-miR-545-5p, hsa-miR-548aa, hsa-miR-548ap-3p, hsa-miR-548aw, hsa-miR-548t-3p, hsa-miR-5589-5p, hsa-miR-5706, hsa-miR-6077, hsa-miR-6128, hsa-miR-615-3p, hsa-miR-619-5p, hsa-miR-627-3p, hsa-miR-642a-5p, hsa-miR-6506-5p, hsa-miR-6511b-5p, hsa-miR-6512-3p, hsa-miR-6720-5p, hsa-miR-6736-5p, hsa-miR-6742-3p, hsa-miR-6749-3p,
hsa-miR-6754-5p, hsa-miR-6776-5p, hsa-miR-6801-5p, hsa-miR-6807-5p, hsa-miR-6811-5p, hsa-miR-6839-5p, hsa-miR-6889-3p, hsa-miR-6892-3p, hsa-miR-744-5p, hsa-miR-766-3p, hsa-miR-7703, hsa-miR-7846-3p, hsa-miR-8058, hsa-miR-8485, hsa-miR-875-3p, hsa-miR-9-5p, hsa-miR-92a-3p

microRNA set: regulation of sequestering of zinc ion (GO:0061088)
